Organism: Homo sapiens
Source: ChEA3 tissue library, endocrine glands
Content: genes co-expressed with the factor in samples of this tissue

Co-expressed genes (300):
ZRANB3, CEP41, ZNF836, SMIM31, TVP23C, ZNF490, SLFN12L, AK9, SOX6, PGM5P2, KCNH6, TFDP2, LRG1, SSTR2, NPAP1, NR6A1, STK31, CRYZL1, ZBTB8A, MOGAT3, CCDC38, AVIL, RPL21P122, SENP7, RP1-34L19.1,
TPH1, MOG, CFAP107, ESRRB, AC074141.3, RP11-111M22.2, ANKS4B, UPK1B, PCDHA4, RNF122, CEP43, SPINK9, AC091493.1, LCA5L, ZMYM6, CYP2C19, ZNF662, OPRM1, RP13-492C18.2, E2F3P2, SLC1A6, IL12RB1, PCDHB11, METTL21A, EEF1A1P31,
ATP8B3, NUDT6, B3GAT2, TCL1B, CYP1A2, CDH8, ZNF273, ANKRD19P, MAEL, KSR2, TTC39B, BNIP3P28, LRRC19, HNF4A, MS4A10, PLD5, CEACAM22P, CCDC122, HMGN1P14, ACSBG1, LENG9, VENTX, HRH4, AIPL1, SLC3A1,
USP32P2, CNKSR3, CYP4F3, KLB, SULT1C5P, NMUR1, SCLT1, CCDC163, FRG1HP, PTGIR, ZNF439, AC074019.2, CACNA1D, ARL11, NLRP8, UBTFL11, RBM20, CCDC158, ARHGAP26, FAAP24, SLC28A2, AC010287.1, SYCP3, DDX4, MCF2L2,
RBFOX3, IBA57, MACC1, GYPE, OPHN1, CCDC144CP, STK33P1, GPR83, MAB21L3, BORCS8, TAT, SLC2A4, AARD, MS4A2, ATP6V0D2, EML6, PCDHGB8P, GTF2H5, ST8SIA1, SLC7A3, FOXP1, ITPRIPL1, MLLT3, DPPA3, DNAJC28,
ARK2C, GDPGP1, ZNF544, ANKRD55, KCNMB1, PPP5D1P, RPS6KA6, NKAP, CYP4F62P, STAG3L2, CD300E, ZNG1C, CFAP251, TCP11L2, MYOG, KAT7, RP11-468E2.4, MARCHF6, ABC7-42404400C24.1, MIGA1, SV2B, ARHGEF39, KCNJ15, WDR93, FFAR1,
TMEM52B, RP11-43P5.1, RP13-130D24.1, SPATA4, HAUS3, SLA2, CYP3A5, RNF168, USP8, SINHCAFP3, RP11-290O12.1, LMOD3, DFFB, H2AZP3, BARX2, AL353898.1, RBM22P2, CEACAM1, WIPF3, LYPD4, NOS1, FAM120C, CASP14, RP11-462B18.1, TTPAL,
CTSV, ADGRE2, FAM9C, CPEB1, NPM1P39, ATXN3, RPAIN, AKAP5, DEPDC4, RP11-36C20.1, RP11-44M6.3, CDX1, NPFFR1, DAW1, RP11-680E19.1, ZNF594, RP11-270C12.3, LLNLF-187D8.1, MSX1, RPS6KL1, RP5-1198O20.5, KLRD1, PAX5, MYADML, TRAPPC2,
ZNF226, SFI1, ONECUT3, ZNF235, FTLP6, CNKSR2, CSPG4P12, TNFRSF9, KLRK1, SEPTIN14, AC000367.1, RP11-402J6.3, CCDC13, RAD54L2, USP15, SLC25A45, PCDHGA8, TTC17, SPATA33, GTF2H2C, PSTK, TPRXL, GPLD1, PHC3, HHLA1,
RP11-79P5.10, ADAMTS4, S100PBP, DIS3L, ZNF26, IQCF1, NPM1P25, AL354828.1, HTN1, COL19A1, ATP5F1EP2, GGT6, APOOL, NWD1, FLRT2, VWCE, RP11-15G8.1, FBXO27, CNTD1, GPR35, SCN11A, ART3, AOC1, NOX4, RP11-29O13.1,
TLCD3B, LRRC74B, KIAA2012, CCDC27, LYL1, BUB1B, PDCD4, MYH7B, PCDHGA10, CIDECP1, AC074121.4, NPIPB4, ASGR1, DNAAF6, VAV1, NEGR1, SLC51A, RP11-791G16.2, PRKY, AC007040.11, KNL1, TPM4P1, TMEM144, ZNF487, IAH1,
EFCAB6, RP3-499B10.3, DPPA4, IL5RA, STARD9, PPIAP31, HSP90AA4P, SLC19A4P, RPL7P32, HERC2P9, CACNA1A, INO80C, EEF1A1P27, NARF, RASGEF1B, USP49, SEPSECS, RP1-102E24.1, SPIB, RPS3AP25, TEX9, RP11-82H13.2, RP11-1018J11.1, AP5S1, NEIL3

Transcription factor: ZNF546 (zinc finger protein 546)
